# HT3

Organism: Homo sapiens
Source: Harmonizome dataset DepMap CRISPR Gene Dependency
Set type: cell line
Association: gene-cell line associations by sensitivity of cell line to gene knockdown
Measurement: relative cell proliferation

Cervical Adenocarcinoma cell line (Cancer Dependency Map)

Genes (652):
SI, CNOT8, GRB10, SCYL2, NRSN2, FUT6, C9orf50, KCTD17, SP140, HIVEP1, TRPM3, FOXD3, MND1, IRGM, CCL28, LMAN2, SLC28A1, FSHR, SHISA6, TBX15, DNAAF19, ORM2, CYP46A1, PCDHA4, GUCY2D,
TICAM2, ELOVL3, MUSK, CAMKMT, SVIP, CNKSR2, HMCES, PSORS1C1, ZNF283, RAD54B, FAM135B, CDH4, ATM, VLDLR, ZNF681, CMPK2, ASIC5, C8orf88, PSG8, CFAP36, GFRA1, PSMC3IP, FLYWCH1, CNGB3, ATG13,
KSR2, EPG5, NEXMIF, TAX1BP1, TTLL11, NEK4, LRRTM4, KRT9, DOK1, ABHD14B, SPACA3, ARHGEF1, CRTC3, ATOH7, ELOA2, DMKN, ENOX1, FBXL18, POLD4, RHBDD2, DNAH9, CCDC85A, ZBTB34, EID3, OC90,
RMDN1, RAB39A, PHYHIPL, MAD1L1, MYT1L, GJD3, UBR2, KHNYN, EGFL7, ALOX15, CCDC149, KRT28, NTNG1, ISG15, NFIL3, COPS7A, HADHA, OGFR, ASF1A, RNF17, DACT3, TSKU, RAP1A, PPP1R3G, ARMC9,
PHF3, ERMN, PPP1R12C, ANXA8, WDR54, PORCN, SPATA31A3, SFRP1, ZNF92, RHOXF2B, HNMT, STXBP4, NDEL1, ASF1B, C2orf78, CSRNP3, CRYL1, ARHGAP5, KRTAP19-8, FSCB, OR1M1, RBBP7, EFNB3, OR1L1, NAAA,
NKG7, OR10Q1, SCN5A, NUDT3, PLEKHH2, ARHGAP21, PDGFB, TMED3, OR2B2, GALNT14, FMO1, TOM1L1, ADGRB3, GPD2, TTC31, KLRG1, RND3, TET3, ATP6V0A1, NPAS4, DOCK11, TSPAN17, CLCN3, HTN3, SLC6A9,
PBLD, LRRC74A, CBLN3, ISL2, ZNF285, SLC25A11, GPR162, ANGPTL1, FABP12, CRTC2, FBP2, KDM4D, PABPC3, EHD1, TNFAIP3, CHRNB2, EBF4, LOXL3, HSD11B1L, MAP3K19, GNPNAT1, ZNF337, NLN, ANK3, GRIN2D,
FBXO16, DGKZ, KLF15, LUC7L, USP34, PROKR1, H3C2, MAGEB6, DUSP3, ACSM5, KLHL10, PANX1, ZFP42, KLK2, ZER1, GUCY1A2, NRSN1, TEX9, IMPDH1, ATXN7L3B, EOGT, SQLE, MYO7B, EGFL8, STARD8,
MBD3L1, TXNDC8, OGFOD1, MOGAT1, SACK1E, PPM1J, SLC60A1, KRTAP15-1, SNX30, AVEN, MYH15, GRK2, MXRA5, IFT22, CXCL8, SACK1B, CA7, RFTN2, SPINT1, H2AZ2, LRRC3C, ZSCAN2, UNC45B, B3GNT3, MMP28,
EDAR, WDFY4, GORASP1, CYP2J2, GALNT10, YIF1B, DNAJB14, OR5A1, TRABD2A, CCNB1IP1, HPS3, C2orf42, SLC6A5, PHLDA2, ZW10, PSKH2, TTLL2, SPG21, ARHGAP32, NFKB2, ZBBX, CDON, ZNF469, SERPINB6, JARID2,
ADAMTS19, MYRIP, PET100, PCDHGB2, LDB2, CFAP70, ZNF114, REV1, TTLL1, RNF26, NCDN, HHATL, GRHL2, PDE2A, SPZ1, CMTM2, CDHR2, NECTIN1, ANP32B, ZMAT4, CTXN3, CSTF2T, TP53BP1, UNC119, LAMA2,
KCNQ3, GSTO2, MGA, SIRPB1, TTC23, EXO1, HIGD1B, SEMA3G, CAMK1G, TRAF3, MYNN, GXYLT2, ERV3-1, HNRNPUL1, HIPK1, TTLL7, PCDHGA11, VPS37D, SS18L1, P2RX3, MEP1B, RBM34, C19orf73, TBC1D22B, ATP6V1G2,
SERPING1, CNTN3, SYBU, ATG3, CEBPB, IFNA7, ZNF33B, MEFV, OR4D1, RNF139, FGB, KRTAP5-9, NPM3, STARD3, ZNF213, SOX15, PAK1, RALGAPA1, FOCAD, PWWP2A, GSPT2, MRFAP1, SLC7A8, H4C9, TP63,
HRH2, TMUB2, CYB561, DBH, GATM, KLF8, PCDH1, CSPG4, CCDC8, ZNF239, CA3, TMEM239, TTR, TMEM17, PGR, NCCRP1, HDAC10, H2BC18, MMP16, RASSF6, SLC25A30, AQP2, NOSTRIN, TRMT10A, AP3M2,
DNAJB1, S100A11, GALNT7, TM9SF1, SPRED2, STAT4, FBXO47, EEIG2, MYL4, LRP12, DEFB132, GARIN5A, RHBDL1, OR4D2, LRWD1, ATOSB, JAZF1, SLC6A6, DSG3, CLDN7, EML6, SKIC3, C2orf68, OTX1, JAM3,
DGAT1, ZNF581, ZNF639, FAM162B, PMEPA1, TMEM106C, HUS1B, ANGPTL6, POLE4, MLEC, GREM1, CDK8, NEGR1, BARHL2, TRABD2B, SZRD1, STXBP5L, OR5V1, POGK, KIF21A, RB1CC1, SPPL2C, LRRC20, CTNND1, PREX2,
PASK, PCDHB10, PTOV1, CLHC1, ZKSCAN3, MAT1A, GJA3, FOXM1, CACNA1H, KIFBP, HOXD12, ACAD10, XRCC1, CSNK2A1, CACYBP, IFNA6, MON1B, HGSNAT, RAB11FIP3, SHROOM4, RERG, STAP1, KHDRBS2, ANKRD29, OTUD5,
IFNA16, DPP3, CLK4, MFSD2A, PHTF1, MSH5, KCNB2, HYDIN, SRSF9, L3MBTL2, PRR7, BPNT1, ODAD1, PLOD2, NAXE, CST4, RNF10, PTP4A1, ST6GALNAC6, SLC25A33, SERPINI1, GKN1, SHBG, STING1, DCUN1D4,
RND1, DDX19A, NCALD, KCTD16, NKIRAS2, IER5, HAGH, TMEM190, ELAPOR1, SBK2, PP2D1, KAZN, USP18, LYZ, MRNIP, NOTO, SRI, TBX21, CLCC1, TMEM216, ASB16, GMIP, LRRN2, SEMA4D, RHOBTB1,
BMF, CTAGE1, PRB2, IRGC, PSG4, THAP10, ARL2BP, BTG3, KCNQ4, ZNF208, ZNF506, CHGB, NT5C1A, STEEP1, PCMT1, PCDHGB3, IFNA14, SCAND3, SYPL2, TTC13, ZFP92, RRP8, ST6GALNAC4, UBE2D1, BRDT,
EGR4, CSNK2A2, ATAD5, ZNF727, TPH2, ITM2B, IKBIP, PGCKA1, FANCA, KCNA5, PRDM8, LIG4, PCDHGA6, DLG5, RFXANK, MARK2, SFTPA2, LZTR1, RBM23, SLC7A13, FAM184A, CBLL1, HAX1, BABAM1, TTYH3,
ITGB1, C1orf122, IL31, ATG2A, MPG, MAST4, SCUBE1, XXYLT1, MSL1, OR10A4, ZNF641, TMF1, SGMS1, ZWILCH, ZNF91, CACNG4, PAK3, USP6, SLC36A3, TVP23A, LGALS9, VSIG10L, SLC26A5, DOK4, SBF1,
NNMT, PEX5L, PLEKHG2, ATP6V0E1, MASP2, PUS1, TBC1D2B, NCOA4, GSC2, OSR2, HTR2A, DKK4, GHRL, KLK9, CCNC, OR51T1, MORF4L1, TMEM230, CBR4, CPOX, KIAA1549L, OVOL2, FETUB, PLEKHN1, PALB2,
ZNF730, SULT2B1, UBE2Q1, THPO, DNAJC12, B3GAT2, AICDA, PRDM14, BCHE, KIF2B, MED16, DHRS4L2, DDN, MEPE, ARAP1, PLAC9, OLFM4, ZNF343, CYP2A13, PSMB10, ABCB10, FADS2, PCDH15, LIN37, TCN2,
PPBP, TAS1R2, TSSK6, GRK7, ARMCX6, UBR7, SLAMF1, MVB12B, LRRTM3, GUCA2A, ZNF280D, ZNF708, PCBP4, GAB4, CEP43, CHST2, CNR2, ACTL7A, OR10H3, REV3L, FAM181A, HOXA3, ZP1, LYSMD1, OR5AC2,
MICAL2, ARMH4, RDM1, RASA2, PLS1, VAV1, VCAN, KBTBD7, DYNLT3, CYLD, PIAS3, FRY, KLF7, GABRA4, A4GALT, PCP2, GRK6, GFRA3, SLC25A28, STUB1, CDK15, DNAAF2, VPS4A, ID4, STK16,
CBS, CHD8

Link: https://depmap.org/portal/cell_line/ACH-001525
